CREB3L2 (cAMP responsive element binding protein 3 like 2)
Homo sapiens, ChEA3 tissue library, lymphatic

Content: genes co-expressed with the factor in samples of this tissue

Co-expressed genes (300):
TMEM39A, ATF7IP, MAPK1IP1L, RP11-43D4.2, NAP1L4P1, HNRNPMP1, CRYBB2P1, RP11-254B13.4, SH3BGRL3, MTRNR2L7, MAML2, RP11-526D8.11, KAT7, USF3, AC008565.1, SLC25A44, KMT2C, SEC24A, ZNF574, DDI2, ZNF292, ACP6, HUWE1, RP11-603J24.9, HELZ,
MTND1P11, RNF4, RP11-616K22.1, TYW5, PRDM2, NSUN4, CLLU1, CCL22, SAP130, LRRTM4, NPAT, DNAJC16, HTN3, RIMOC1, ZNF207, DDHD1, PAK2, CCDC141, AC016549.1, EMSY, RP11-188C12.2, SHC4, DUSP11, SRCAP, AP3M1,
NFAT5, POLH, TOR1A, RP11-449H3.3, KCTD10, CDC73, IGKV3D-11, FYTTD1, CD44, KMT2E, TPP1, PRDX3P1, TMPPE, APOL4, HEATR6, RAB2B, ZKSCAN8, TTC31, REDIC1, MIEF1, BCOR, EYA3, CDKL1, OLA1P3, CA13,
PDK1, GSG1, DUSP18, RP11-455G16.1, CD58, RPS26P21, GAB1, CLOCK, UEVLD, NHLRC2, POC1B, AC017081.1, AC017081.3, PRDM7, AF111168.1, MSANTD4, WDR44, SERTAD2, REV3L, NCOA2, SP100, YWHAZ, MOB3A, XRN1, PROSER3,
ZNF217, CHP2, SLC3A1, MTCO1P11, SHPRH, TAPBP, RNMT, DPF2, NCOA3, EFCAB14, ZNF619, USP37, SPIN3, ASH1L, UBE3B, TAF3, RP11-231P20.6, LINC02898, SPATA1, TCP11L1, ANKRD12, MAML1, RP1-261D10.1, FABP2, STAU1,
GJB7, TRAF6, TGOLN2, SRARP, PRRC2C, ABITRAM, CFL1P1, MTRNR2L5, THAP12P9, NDE1, AP2B1, OTUD4, CPLX4, RP4-742C19.12, TPM3, PROSER1, AKR1B10P2, FCER1G, STK31, FAM120B, RP13-1056D16.2, AC005154.8, KDM5B, RP11-271C24.3, ZNFX1,
AC008072.1, GADL1, JARID2, HCFC1, POLR2A, TTLL5, MTND6P5, RP11-62J1.3, DNAJB7, MTND5P14, TMEM40, PTBP3, FUT8, OR7E94P, CTC-287O8.1, WDFY2, PATE4, FRS2, RP1-145M24.1, CTD-2542C24.2, ZNF597, OPRM1, ZNF134, MB21D2, LATS1,
RP11-333E13.2, RNF138P1, IL2RG, RP11-196I18.3, ODCP, F2RL2, RP11-90O23.1, STK17B, RP11-615J4.4, IGHV6-1, NEK5, SLC38A1, GPR174, CTC-454I21.3, HECW1, TMEM41A, RPUSD3, TOX4, ADAM12, RBPJ, PLAGL2, NCOA7, CLDND1, KPNA1, MARS2,
PDZD9, ECD, ANKRD45, ARMC8, PCDHA10, KMT2A, DAMA-236L13.20, HYCC1, PRORY, RP1-168P16.3, SERPINB8, DOCK10, POLR3C, RP11-766H1.1, CENPL, PIGU, TAMM41, RFX7, EPS15P1, SUSD6, CA5BP1, MRPL53P1, SMNDC1, UPK3BP1, ARID3B,
ARNT, RP3-499B10.3, MMGT1, FTH1P4, NUP153, NEK10, ANKRD44, IGKV3D-7, ELOVL6, ZNHIT6, RP3-393P12.1, BLOC1S5, PCIF1, LPXN, NIPAL3, BIRC3, PHF3, CS, ZNF460, FAM169A, DUXAP7, RLF, ENTPD1, ATXN2, CCDC97,
UCP2, SOS1, RAMACL, EP300, IGKV3-20, VPS37A, IQCF3, JMY, ATP5MGL, ZNF233, HPS3, TXK, RP13-198D9.4, RPL7L1P10, MTND4P14, SAMD9L, NAF1, GOT2P2, BRD10, NCR2, ANKRD42, SCAPER, RP11-44D5.1, FFAR4, GALNT4,
RP11-16E23.4, IGKV1D-33, SLFN12L, CTD-2083E4.5, NAP1L6P, LRRFIP1, IL2RA, TACR2, TPM4P1, PIK3C3, TRAPPC11, RP11-144H23.2, CTD-2521M24.4, POU5F2, AHR, MTND4P9, RP11-667M19.9, RP11-244H3.4, C5orf22, FAM222B, TAB2, FEM1C, GPR75, EREG, USPL1
